# epithelial tube formation

Organism: Homo sapiens
Source: miEAA, miRPathDB GO Biological process mature

microRNAs (24):
hsa-miR-199a-5p, hsa-miR-138-5p, hsa-miR-153-3p, hsa-miR-212-3p, hsa-miR-3618, hsa-miR-6814-3p, hsa-miR-199b-5p, hsa-miR-203a-3p, hsa-miR-451a, hsa-miR-221-3p, hsa-miR-140-5p, hsa-miR-186-5p, hsa-miR-125b-5p, hsa-miR-6774-3p, hsa-miR-422a, hsa-miR-6740-5p, hsa-miR-21-5p, hsa-miR-146a-5p, hsa-miR-22-3p, hsa-miR-6872-5p, hsa-miR-210-3p, hsa-miR-215-5p, hsa-miR-145-5p, hsa-miR-31-5p
